Organism: Homo sapiens
Source: miEAA, GO Annotations indirect mature

microRNAs (196):
hsa-let-7a-3p, hsa-let-7b-3p, hsa-let-7f-1-3p, hsa-let-7f-2-3p, hsa-miR-101-3p, hsa-miR-105-5p, hsa-miR-106a-5p, hsa-miR-106b-5p, hsa-miR-1185-1-3p, hsa-miR-1185-2-3p, hsa-miR-1226-3p, hsa-miR-122b-5p, hsa-miR-124-3p, hsa-miR-1246, hsa-miR-1252-3p, hsa-miR-1252-5p, hsa-miR-1255b-2-3p, hsa-miR-125a-3p, hsa-miR-125b-5p, hsa-miR-126-3p, hsa-miR-1277-5p, hsa-miR-129-1-3p, hsa-miR-129-5p, hsa-miR-1297, hsa-miR-1301-3p,
hsa-miR-130b-5p, hsa-miR-1321, hsa-miR-135a-5p, hsa-miR-135b-5p, hsa-miR-138-5p, hsa-miR-142-3p, hsa-miR-148a-3p, hsa-miR-150-3p, hsa-miR-1537-3p, hsa-miR-155-3p, hsa-miR-155-5p, hsa-miR-15a-5p, hsa-miR-15b-5p, hsa-miR-16-5p, hsa-miR-181a-5p, hsa-miR-182-5p, hsa-miR-183-3p, hsa-miR-183-5p, hsa-miR-186-5p, hsa-miR-190a-3p, hsa-miR-1910-5p, hsa-miR-192-5p, hsa-miR-195-5p, hsa-miR-199a-5p, hsa-miR-200a-3p,
hsa-miR-200a-5p, hsa-miR-202-3p, hsa-miR-203a-3p, hsa-miR-204-5p, hsa-miR-205-5p, hsa-miR-21-5p, hsa-miR-210-3p, hsa-miR-2113, hsa-miR-214-3p, hsa-miR-215-5p, hsa-miR-218-5p, hsa-miR-221-3p, hsa-miR-224-3p, hsa-miR-224-5p, hsa-miR-23a-3p, hsa-miR-26a-1-3p, hsa-miR-26a-5p, hsa-miR-26b-5p, hsa-miR-27a-3p, hsa-miR-29a-3p, hsa-miR-29a-5p, hsa-miR-29b-3p, hsa-miR-29c-3p, hsa-miR-3065-3p, hsa-miR-30a-5p,
hsa-miR-31-5p, hsa-miR-3124-3p, hsa-miR-3126-5p, hsa-miR-3144-3p, hsa-miR-3162-3p, hsa-miR-320a-3p, hsa-miR-331-3p, hsa-miR-335-5p, hsa-miR-33a-3p, hsa-miR-346, hsa-miR-34a-3p, hsa-miR-34a-5p, hsa-miR-34b-5p, hsa-miR-34c-3p, hsa-miR-3606-3p, hsa-miR-3646, hsa-miR-3665, hsa-miR-3667-3p, hsa-miR-3685, hsa-miR-3688-5p, hsa-miR-369-3p, hsa-miR-370-3p, hsa-miR-372-5p, hsa-miR-374a-5p, hsa-miR-374b-5p,
hsa-miR-375-3p, hsa-miR-377-3p, hsa-miR-383-3p, hsa-miR-3973, hsa-miR-409-3p, hsa-miR-409-5p, hsa-miR-410-3p, hsa-miR-425-5p, hsa-miR-4255, hsa-miR-4465, hsa-miR-4474-3p, hsa-miR-4487, hsa-miR-4510, hsa-miR-4643, hsa-miR-4710, hsa-miR-4731-5p, hsa-miR-4739, hsa-miR-4753-3p, hsa-miR-4756-5p, hsa-miR-4765, hsa-miR-4768-5p, hsa-miR-4789-5p, hsa-miR-495-3p, hsa-miR-501-5p, hsa-miR-5010-3p,
hsa-miR-5011-5p, hsa-miR-506-5p, hsa-miR-5092, hsa-miR-512-5p, hsa-miR-513a-3p, hsa-miR-513c-3p, hsa-miR-514a-3p, hsa-miR-514b-3p, hsa-miR-520g-3p, hsa-miR-520h, hsa-miR-522-3p, hsa-miR-532-3p, hsa-miR-548c-3p, hsa-miR-548l, hsa-miR-5571-5p, hsa-miR-5586-3p, hsa-miR-5683, hsa-miR-5684, hsa-miR-5688, hsa-miR-5692b, hsa-miR-5692c, hsa-miR-5697, hsa-miR-580-5p, hsa-miR-582-3p, hsa-miR-582-5p,
hsa-miR-590-3p, hsa-miR-607, hsa-miR-6077, hsa-miR-6083, hsa-miR-6124, hsa-miR-6127, hsa-miR-6129, hsa-miR-6130, hsa-miR-6133, hsa-miR-616-5p, hsa-miR-624-3p, hsa-miR-628-3p, hsa-miR-651-3p, hsa-miR-659-5p, hsa-miR-663a, hsa-miR-6787-3p, hsa-miR-6833-3p, hsa-miR-6834-5p, hsa-miR-6844, hsa-miR-6873-3p, hsa-miR-6875-5p, hsa-miR-7-5p, hsa-miR-7106-5p, hsa-miR-7108-5p, hsa-miR-7109-3p,
hsa-miR-7158-5p, hsa-miR-744-5p, hsa-miR-766-5p, hsa-miR-769-5p, hsa-miR-7849-3p, hsa-miR-7853-5p, hsa-miR-8062, hsa-miR-8064, hsa-miR-8485, hsa-miR-875-5p, hsa-miR-877-3p, hsa-miR-885-5p, hsa-miR-891a-3p, hsa-miR-9-5p, hsa-miR-92a-3p, hsa-miR-940, hsa-miR-942-5p, hsa-miR-95-5p, hsa-miR-96-5p, hsa-miR-98-3p, hsa-miR-99b-3p

microRNA set: Wnt signalosome (GO:1990909)
